Disease: osteoarthritis
Species: Rattus norvegicus
Database: Rat Genome Database disease ontology annotations
Description: An arthritis that has material basis in worn out cartilage located in joint.
Identifier: DOID:8398
Synonyms: degenerative arthritides; Degenerative Arthritis; degenerative joint disease; DIPOA; GOA1; hypertrophic arthritis
Parent terms: is a rheumatic disease; is a arthritis; is a Diseases of the Aged
Child terms with annotated genes: Osteoarthritis with Mild Chondrodysplasia (1); SHORT STATURE AND ADVANCED BONE AGE, WITH OR WITHOUT EARLY-ONSET OSTEOARTHRITIS AND/OR OSTEOCHONDRITIS DISSECANS (1); Knee Osteoarthritis (52); Osteoarthritis, Experimental (18); Spine Osteoarthritis (6); Osteoarthritis, Hip (28); Digital Arthropathy-Brachydactyly, Familial (1); Temporomandibular Joint Osteoarthritis (11)
Evidence codes: IDA direct assay; IEP expression pattern; IMP mutant phenotype; ISO sequence orthology; ISS sequence or structural similarity

Genes annotated directly (174):
- Epas1: ISO PMID:12823854; ISO PMID:20495569; ISO PMID:21869830
- P3h3: ISO from CTD PMID:18784066
- Hmgb1: ISO PMID:22330250
- Bmp2: susceptibility, ISO PMID:15334463
- Akr1c2: ISO from CTD PMID:18784066
- Il1b: ISO from CTD PMID:21954917 | treatment, IEP PMID:22890185
- Hbp1: ISO PMID:22586168
- Ftl1: ISO from CTD PMID:18784066
- Cav1: IEP PMID:16508959
- Esd: ISO from CTD PMID:18784066
- Flt1: ISO PMID:15781004
- Jag1: ISO PMID:18354251
- Calca: ISO from CTD PMID:16690336
- Gnas: ISO from ClinVar PMID:11784876
- Egr1: ISO PMID:10806043
- Ccr4: ISO PMID:19942450
- Tent5a: susceptibility, ISO PMID:25231575
- Fcgr2a: ISO PMID:8254199
- Nme2: ISO from CTD PMID:18784066
- Akr1c1: ISO from CTD PMID:18784066
- Cilp: disease progression, ISO PMID:15334463
- Pecam1: IEP PMID:21864409
- Plcd1: ISO from CTD PMID:18784066
- Clic1 (CLIC family member 1): ISO from CTD PMID:18784066
- Tgfb1: ISO from CTD PMID:30664745
- Eno1 (enolase 1): ISO from CTD PMID:18784066
- Scrn1: ISO from CTD PMID:18784066
- Ncor2: susceptibility, ISO PMID:15334463
- Bmp6: ISO from CTD PMID:20008919
- Il5: ISO PMID:22035391
- Trim2: ISO from CTD PMID:17568789
- Clic4: ISO from CTD PMID:18784066
- Sdha: ISO from CTD PMID:18784066
- Mvp: ISO from CTD PMID:18784066
- Dapp1: ISO from CTD PMID:18784066
- Ndufs8: ISO from CTD PMID:18784066
- Adamts4: treatment, ISO PMID:22432033
- Hadha: ISO from CTD PMID:18784066
- Ddx3x (DEAD-box helicase 3, X-linked): ISO from CTD PMID:18784066
- Pdha1: ISO from CTD PMID:18784066
- Pls3: ISO from CTD PMID:18784066
- Atp1a3 (ATPase Na+/K+ transporting subunit alpha 3): ISO from CTD PMID:18784066
- Rcn3: ISO from CTD PMID:18784066
- Tfpi2: ISO from CTD PMID:15292528
- Efemp2: IEP PMID:31396630
- Becn1: ISO PMID:20187128
- Ppp2r1a: ISO from CTD PMID:18784066
- Ran: ISO from CTD PMID:18784066
- Gapdh: ISO from CTD PMID:18784066
- Fgfr1: ISO PMID:22393163
- Sec23a: ISO from CTD PMID:18784066
- Msn: ISO from CTD PMID:18784066
- Col6a2: ISO from CTD PMID:18784066
- Il4r: ISO PMID:16647277
- Fgf18: ISO from CTD PMID:30664745
- Mmp9: ISO PMID:15194590
- Gls: ISO from CTD PMID:18784066
- Gstk1: ISO from CTD PMID:18784066
- Ins2 (insulin 2): ISO PMID:2290165
- Immt (inner membrane mitochondrial protein): ISO from CTD PMID:18784066
- Cxcl6: ISO from CTD PMID:15292528
- Mir34a: ISO PMID:30048987 | treatment, IMP PMID:30048987
- Tnfrsf10b: IEP PMID:14872496
- Etfa: ISO from CTD PMID:18784066
- Igf2: ISO PMID:22527881
- Pparg: ISO from CTD PMID:17568789
- Ifna1: treatment, IEP PMID:30456844
- Mir146a: ISO PMID:31472145
- Hibch: ISO from CTD PMID:18784066
- Trap1: ISO from CTD PMID:18784066
- Il1a: ISO PMID:9497936
- Pik3r1: ISO PMID:31472145
- Gabrb3: ISO from ClinVar PMID:28492532
- Igf1r: severity, ISO PMID:8609369
- Adamts5: IEP PMID:17530714; ISO PMID:11801682; ISO PMID:22961118; 1 more | disease progression, ISO PMID:23954517 | treatment, IMP PMID:23546441; ISO PMID:22084394; ISO PMID:22432033
- Adamts14: ISO PMID:18790654
- Igfbp3: ISO PMID:18775662
- Pomc: ISO PMID:21378032
- Psmb1: ISO from CTD PMID:18784066
- Ctsd: ISO from CTD PMID:18784066
- Ezr: ISO from CTD PMID:18784066
- Esr1: ISO PMID:19884274; ISO PMID:20417295
- Vim: ISO from CTD PMID:16876394
- Cdkn2a: treatment, IEP PMID:24009074
- Sgcg: ISO from CTD PMID:17568789
- Ihh: IEP PMID:24786088; ISO PMID:24786088
- Ptgs2: ISO from CTD PMID:32004530 | susceptibility, ISO PMID:15334463 | treatment, IEP PMID:29380171
- Ak4: ISO from CTD PMID:18784066
- Clu: ISO from CTD PMID:17568789
- Idh3a: ISO from CTD PMID:18784066
- Pdcd6ip: ISO from CTD PMID:18784066
- Bax: ISO PMID:16864079; ISO PMID:19217321
- Actb (actin, beta): ISO from CTD PMID:18784066
- Comp: ISO from CTD PMID:7670472
- Col2a1: ISO from CTD PMID:16189708 | onset, ISO PMID:16755660 | treatment, IDA PMID:19216861
- Fn1: ISO from ClinVar PMID:25741868; ISO PMID:8646429
- S100a4: ISO from CTD PMID:16948116
- Mmp13: IEP PMID:17530714; ISO PMID:11134178; ISO PMID:16128596; 1 more | treatment, IEP PMID:22890185
- Tnfsf15: ISO from CTD PMID:30664745
- Smad3: ISO from CTD PMID:21217753; ISS from MouseDO
- Rpl13: ISO from ClinVar PMID:23956136
- Igf1: ISO PMID:2290165
- Slc2a1: ISO from CTD PMID:18973239
- Idh2: ISO from CTD PMID:18784066
- Eef2: ISO from CTD PMID:18784066
- Napepld: IEP PMID:20722027
- Opa1: ISO from CTD PMID:18784066
- Bag6: susceptibility, ISO PMID:25231575
- Nfatc1: treatment, IEP PMID:34738623
- Mmp3: ISO PMID:15194590; ISO PMID:16128596
- Col5a1: ISO from ClinVar PMID:25741868
- Adgrg2: ISO from CTD PMID:17568789
- Cxcl2: ISO from CTD PMID:15292528
- Sdcbp: ISO from CTD PMID:18784066
- Ctsk: ISO from CTD PMID:30664745
- Esr2: ISO PMID:19884274
- Bad: ISO PMID:19217321
- Isoc2a: ISO from CTD PMID:18784066
- Ager: ISO from CTD PMID:16948116 | treatment, IEP PMID:23894457
- Gdf5: ISO from OMIM; ISO from CTD PMID:18830904; ISO from ClinVar PMID:25741868; 1 more
- Bcl2 (BCL2, apoptosis regulator): ISO PMID:16864079; ISO PMID:19217321
- Lep: severity, ISO PMID:14613274
- Atp6v1b2: ISO from CTD PMID:18784066
- Ywhaq: ISO from CTD PMID:18784066
- Edil3: ISO from CTD PMID:18784066
- Ngf: treatment, IMP PMID:25677108; IMP PMID:33806315
- Dpysl2: ISO from CTD PMID:18784066
- Txnrd1: ISO from CTD PMID:18784066
- Mmp1: ISO PMID:9972954
- Casp9: treatment, IEP PMID:29138829
- Mmp2: ISO PMID:15194590
- Aldh1a2: ISO from CTD PMID:24728293
- Cebpb: susceptibility, ISO PMID:22095691
- Pou3f3: ISO from CTD PMID:17568789
- Kcna1: ISO from ClinVar PMID:28492532
- Mmp8: ISO PMID:15194590
- Hif1a: ISO PMID:12823854; ISO PMID:18789153
- Ndufv1: ISO from CTD PMID:18784066
- Ghr: ISO PMID:23740230
- Acan (aggrecan): treatment, IEP PMID:21853458; ISO PMID:22833446
- Frzb: ISO from CTD; ISO from ClinVar PMID:25741868 | susceptibility, ISO from OMIM
- Cd36: susceptibility, ISO PMID:15334463
- Acaa2: ISO from CTD PMID:18784066
- Vdac2: ISO from CTD PMID:18784066
- Aco1: ISO from CTD PMID:18784066
- Col1a2: ISO from CTD PMID:18784066
- Lgals3: ISO from CTD PMID:34894372
- Ercc1: ISO PMID:24964749
- Adam12: susceptibility, ISO PMID:15334463
- Aspn: ISO from CTD; ISO from OMIM
- Bmp4: ISO from CTD PMID:20008919
- Ptger2: treatment, IDA PMID:29380171; IEP PMID:39273553
- Adam15: ISO PMID:15818704
- Chi3l1: ISO from CTD PMID:18784066
- Sod2: ISO from CTD PMID:15292528
- Tnfsf10: IEP PMID:14872496
- Plod2 (procollagen lysine, 2-oxoglutarate 5-dioxygenase 2): ISO from CTD PMID:18784066
- Ccl22: ISO PMID:19942450
- Casp3: treatment, IEP PMID:29138829
- Tnfrsf11b: disease progression, ISO PMID:15334463
- Gh1: ISO PMID:7152485
- Dpep1: ISO from CTD PMID:30664745
- Bglap (bone gamma-carboxyglutamate protein): disease progression, ISO PMID:20157712
- Clec3b: disease progression, ISO PMID:15334463
- Matn3: ISO from CTD; ISO from OMIM; ISO from ClinVar PMID:25741868; 1 more
- Hfe: ISO PMID:30651232
- Myh13: ISO from CTD PMID:18784066
- Ltbp3 (latent transforming growth factor beta binding protein 3): ISO from CTD PMID:11790802
- Mtor (mechanistic target of rapamycin kinase): ISO PMID:24651621 | treatment, ISO PMID:22084394
- Ddr2: disease progression, ISO PMID:24938620
- Serpina1: IEP PMID:20434574
- Tgm2: ISO from CTD PMID:18784066
- Trpv4: ISO from CTD PMID:21964574
- Runx2: ISO from CTD PMID:20008919

Genes annotated directly: ISS from MouseDO (10):
- Atp7a (ATPase copper transporting alpha)
- Bmp7 (bone morphogenetic protein 7)
- Bmpr1a (bone morphogenetic protein receptor type 1A)
- Col11a1 (collagen type XI alpha 1 chain)
- Col9a1 (collagen type IX alpha 1 chain)
- Enpp1 (ectonucleotide pyrophosphatase/phosphodiesterase 1)
- Erg (ETS transcription factor ERG)
- Errfi1 (ERBB receptor feedback inhibitor 1)
- Myl3 (myosin light chain 3)
- Tgfbr1 (transforming growth factor, beta receptor 1)

Shown not to apply (3):
- Adamts5 : no association, ISO PMID:18240210
- Aspn : no association, ISO PMID:16542493
- Col1a1 (collagen type I alpha 1 chain)

Further genes annotated to more specific terms (73):
Anxa2, Anxa5, Ar, Astn2, Atf6, B2m, Casp12, Casp6, Casp7, Casp8, Ccr2, Chadl, Chit1, Col10a1, Col1a1, Crhr1, Ctnnb1, Cyp19a1, Ddit3, Dgat2, Diablo, Dkk1, Dll4, Dusp1, Eef1a1,
Efemp1, Eif2ak3, Epo, Ern1, F2, Fas, Fgfr3, Filip1, Gsr, Hdac9, Hmgb2, Hsp90aa1, Hspa1a, Hspa5, Il11, Il2, Il4, Il6, Itih1, Kl, Lepr, Lmx1b, Lpar1, Lrp5, Lrpap1,
Ltbp1, Map1lc3a, Map1lc3b, Mapk3, Mapt, Mir219a1, Mir337, Ncam1, Penk, Ptges, Rps6, Sbno1, Serpinf1, Skp2, Slc26a2, Smo, Tgfa, Tnc, Tnf, Trpv1, Ulk1, Vdr, Wwp2
